microRNA set: chr2 80118849 80137575
Species: Sus scrofa
Database: miEAA, miRBase Cluster precursor

microRNAs (2):
- ssc-mir-340-1
- ssc-mir-340-2
